Disease: branchiootic syndrome 3
Species: Xenopus laevis
Database: Alliance of Genome Resources disease annotations
Description: A branchiootic syndrome that has material basis in heterozygous mutation in the SIX1 gene on chromosome 14q23.
Identifier: DOID:0061210
Synonyms: BOS3; BO Syndrome 3
Parent terms: is a autosomal dominant disease; is a branchiootic syndrome
Evidence codes: IEA electronic annotation

Associated genes (2):
- six1.S (SIX homeobox 1 S homeolog): implicated via orthology, IEA based on SIX1 (Hsa)
- six1.L (SIX homeobox 1 L homeolog): implicated via orthology, IEA based on SIX1 (Hsa)
